deep keratitis
Homo sapiens, Harmonizome dataset DISEASES Text-mining Gene-Disease Association Evidence Scores

Set type: disease
Association: gene-disease associations from automated text-mining of biomedical literature
Measurement: association by text-mining

Genes (30):
- SRCIN1 (SRC kinase signaling inhibitor 1)
- PTPRJ (protein tyrosine phosphatase receptor type J)
- MFF (mitochondrial fission factor)
- FBXO7 (F-box protein 7)
- PBK (PDZ binding kinase)
- B4GALNT2 (beta-1,4-N-acetyl-galactosaminyltransferase 2 (SID blood group))
- DHX9 (DExH-box helicase 9)
- DEFB1 (defensin beta 1)
- CRLF1 (cytokine receptor like factor 1)
- EXTL3 (exostosin like glycosyltransferase 3)
- CCNE1 (cyclin E1)
- CD79A (CD79a molecule)
- TGFBI (transforming growth factor beta induced)
- SMAD7 (SMAD family member 7)
- NLRP3 (NLR family pyrin domain containing 3)
- DCN (decorin)
- SERPINH1 (serpin family H member 1)
- SAG (S-antigen visual arrestin)
- GLS2 (glutaminase 2)
- CD4 (CD4 molecule)
- TNC (tenascin C)
- MRAP (melanocortin 2 receptor accessory protein)
- FN1 (fibronectin 1)
- ITGA2 (integrin subunit alpha 2)
- IL1RN (interleukin 1 receptor antagonist)
- PRTN3 (proteinase 3)
- GFAP (glial fibrillary acidic protein)
- PLAT (plasminogen activator, tissue type)
- HSPA4 (heat shock protein family A (Hsp70) member 4)
- FGF2 (fibroblast growth factor 2)
